S-117
Homo sapiens, Harmonizome dataset COSMIC Cell Line Gene CNV Profiles

Set type: cell line
Association: gene-cell line associations by copy number variation of gene across cell lines
Measurement: copy number variation by microarray

Low copy number (35):
PRAMEF4, PRAMEF8, PRAMEF2, PRAMEF10, HNRNPCL1, LOC649330, PRAMEF11, PRAMEF1, MIR1233-2, GOLGA8B, MIR137HG, DPYD, INTS4, FAM86DP, MIR876, MIR873, IFNK, C9orf72, EQTN, MOB3B, SPATA31A6, REXO6P, LRRC19, PLAA, TEK,
CAAP1, IFT74, LINGO2, LOC100506422, TUSC1, CNTNAP3B, IZUMO3, CFHR3, CFHR1, ELAVL2
